Organism: Caenorhabditis elegans
Source: WormEnrichr library Anatomic Associations WormBase 2018
Set type: genes associated with an anatomical structure

Genes (46):
- tra-1 (Sex-determining transformer protein 1)
- catp-6 (Cation-transporting ATPase 13A3;Cation-transporting P-type ATPase N-terminal domain-containing protein;putative cation-transporting ATPase catp-6)
- gem-4 (Nicotinic receptor-associated protein 1)
- ect-2 (Protein ECT2)
- R11A5.3 (uncharacterized protein)
- mcm-4 (DNA replication licensing factor mcm-4)
- cgef-1 (DH domain-containing protein)
- mig-5 (Segment polarity protein dishevelled homolog mig-5)
- swt-3 (Sugar transporter SWEET1)
- mig-2 (Ras-related C3 botulinum toxin substrate 1;Signal recognition particle protein)
- nhr-111 (Nuclear hormone receptor family member nhr-111)
- tag-77 (FYVE, RhoGEF and PH domain-containing protein tag-77)
- ckb-3 (Putative choline kinase B3)
- dgn-1 (Dystroglycan 1)
- lin-26 (Transcription factor lin-26)
- ceh-8 (Homeobox domain-containing protein;Homeobox protein ceh-8)
- dsh-2 (DiSHevelled related)
- sdz-1 (Skn-1 dependent zygotic transcript 1 protein)
- inx-14 (Innexin-14)
- mig-6 (Papilin)
- mir-84 (ncRNA)
- inx-21 (Innexin)
- pes-1 (Forkhead box protein pes-1)
- mdf-1 (uncharacterized protein)
- egl-27 (Egg-laying defective protein 27;GATA-type domain-containing protein)
- K03B8.8 (Conserved secreted protein)
- hnd-1 (Hand transcription factor 1)
- F52D2.7 (uncharacterized protein)
- nhr-25 (Nuclear hormone receptor family member nhr-25)
- gon-14 (HAT C-terminal dimerization domain-containing protein)
- gem-1 (MFS domain-containing protein)
- cki-1 (Cyclin-dependent kinase inhibitor 1)
- wdr-5.1 (WD repeat-containing protein wdr-5.1)
- hlh-2 (Helix-loop-helix protein hlh-2)
- rnr-1 (Ribonucleoside-diphosphate reductase large subunit)
- inx-22 (Innexin)
- inx-9 (Innexin)
- egl-43 (Zinc finger protein egl-43)
- mig-38 (Abnormal cell migration protein 38)
- fkh-6 (Forkhead transcription factor fkh-6)
- daf-12 (Nuclear hormone receptor HR3;Nuclear hormone receptor family member daf-12)
- mnp-1 (Matrix non-peptidase homolog 1)
- mir-237 (ncRNA)
- pix-1 (SH3 domain-containing protein)
- ehn-3 (Zinc finger protein ehn-3)
- inx-8 (Innexin-8)

Gene set: somatic gonad precursor(WBbt:0007854)
